Hereditary clear cell renal cell carcinoma
Homo sapiens, Orphanet rare diseases and associated genes

Hereditary clear cell renal cell carcinoma (ccRCC) is a hereditary renal cancer syndrome defined as development of ccRCC in two or more family members without evidence of constitutional chromosome 3 translocation, von Hippel-Lindau disease or other tumor predisposing syndromes associated with ccRCC, such as tuberous sclerosis or Birt-Hogg-Dubbé syndrome.

Identifier: ORPHA:422526
Parent terms: is a Inherited renal cancer-predisposing syndrome

Associated genes (7):
- DIRC3 (disrupted in renal carcinoma 3): part of a fusion gene, PMID:12939738
- RNF139 (ring finger protein 139): part of a fusion gene
- FHIT (fragile histidine triad diadenosine triphosphatase): part of a fusion gene
- OGG1 (8-oxoguanine DNA glycosylase): candidate gene tested, (not yet assessed) PMID:10987279
- HSPBAP1 (HSPB1 associated protein 1): part of a fusion gene, PMID:12939738
- SLC49A4 (solute carrier family 49 member 4): candidate gene tested, (not yet assessed) PMID:11912179 PMID:11996788
- FLCN (folliculin): candidate gene tested, (not yet assessed) PMID:12471204
